Organism: Homo sapiens
Source: miEAA, miRTarBase mature

microRNAs (1):
- hsa-miR-335-5p

microRNA set: ADAM21
